superoxide-generating NAD(P)H oxidase activity
Sus scrofa, Gene Ontology annotations

Catalysis of the reaction: NAD(P)H + O2 = NAD(P)H + O2-.

Identifier: GO:0016175
Parent terms: is a oxidoreductase activity, acting on NAD(P)H, oxygen as acceptor
Child terms with annotated genes: superoxide-generating NADPH oxidase activity (2)
Aspect: molecular function
Evidence codes: IBA biological aspect of ancestor; IEA electronic annotation

Genes annotated directly (10):
- CYBA (cytochrome b-245 alpha chain): contributes to, IBA; IEA
- CYBB (cytochrome b-245 beta chain): contributes to, IEA | enables, IBA
- DUOX1 (dual oxidase 1): enables, IBA
- DUOX2 (dual oxidase 2): enables, IBA
- NCF1 (neutrophil cytosolic factor 1): enables, IEA
- NCF2 (neutrophil cytosolic factor 2): contributes to, IEA
- NOX1 (NADPH oxidase 1): enables, IBA; IEA
- NOX3 (NADPH oxidase 3): enables, IBA; IEA
- NOX4 (NADPH oxidase 4): enables, IBA; IEA
- NOX5 (NADPH oxidase 5): enables, IBA
